Organism: Homo sapiens
Source: Harmonizome dataset Pathway Commons Protein-Protein Interactions
Set type: interacting protein
Association: protein-protein associations from low-throughput or high-throughput protein-protein interaction data
Measurement: association by data aggregation

Genes (14):
- PRKAA2 (protein kinase AMP-activated catalytic subunit alpha 2)
- PRKAB2 (protein kinase AMP-activated non-catalytic subunit beta 2)
- PRKACB (protein kinase cAMP-activated catalytic subunit beta)
- PPP2CB (protein phosphatase 2 catalytic subunit beta)
- MLX (MAX dimerization protein MLX)
- PPP2R1B (protein phosphatase 2 scaffold subunit Abeta)
- GRB2 (growth factor receptor bound protein 2)
- PPP2R1A (protein phosphatase 2 scaffold subunit Aalpha)
- NIF3L1 (NGG1 interacting factor 3 like 1)
- PPP2CA (protein phosphatase 2 catalytic subunit alpha)
- PRKAG2 (protein kinase AMP-activated non-catalytic subunit gamma 2)
- PRKACG (protein kinase cAMP-activated catalytic subunit gamma)
- PRKACA (protein kinase cAMP-activated catalytic subunit alpha)
- PPP2R5D (protein phosphatase 2 regulatory subunit B'delta)

Gene list: MLXIPL
MLX interacting protein-like. This gene encodes a basic helix-loop-helix leucine zipper transcription factor of the Myc/Max/Mad superfamily. This protein forms a heterodimeric complex and binds and activates, in a glucose-dependent manner, carbohydrate response element (ChoRE) motifs in the promoters of triglyceride synthesis genes. The gene is deleted in Williams-Beuren syndrome, a multisystem developmental disorder caused by the deletion of contiguous genes at chromosome 7q11.23. [provided by RefSeq, Jul 2008] (NCBI Entrez Gene Database, 51085)
Link: http://www.ncbi.nlm.nih.gov/gene/51085
